Transcription factor: Erg (ETS transcription factor) (part 5 of 7)
Species: Mus musculus
Database: UniBind robust binding sites
Method: ChIP-seq peaks with a well-placed motif match, within 1000 bases of a transcription start site; from most of the collection's experiments

Genes with a site, most supported first, continued:
2300009A05Rik, Gm16759, Smad3, Hacd3, Clpx, Pif1, Rbpms2, Fbxl22, ENSMUSG00000111043, Myo1e, Sltm, Gm10642, Sack1b, ENSMUSG00000099094, Gm47818, ENSMUSG00000087052, Cgas, Sh3bgrl2, Gm39384, 4930554C24Rik, Gm22830, Dop1a, Minar1, Ctsh, Morf4l1,
Plscr4, Plod2, B430319G15Rik, ENSMUSG00000100522, Zbtb38, Spsb4, Rbp2, Esyt3, Dzip1l, Amotl2, Slco2a1, Cdv3, Acp3, Ppm1m, Poc1a, Pcbp4, Gm28959, Mapkapk3, Hyal1, Rbm5, Dag1, Nicn1, Qrich1, Mir425, Nckipsd,
Slc26a6, Plxnb1, Als2cl, Tmie, Arpp21, Dync1li1, Osbpl10, Gm4668, Gm31410, Ctdspl, Acaa1a, ENSMUSG00000111498, ENSMUSG00000110730, Trak1, Lyzl4, Gm47111, Snrk, Zfp105, Cdcp1, Limd1, Ccr3, 2010315B03Rik, Wdr13, B630019K06Rik, Xk,
Dynlt3, Rpgr, Mid1ip1, 5730405O15Rik, Fundc1, Cdk16, Cfp, Pgrmc1, Bcorl1, Enox2, Phf6, Pabir2, Rtl8b, Arhgef6, Hapstr2, F8a, Trex2, Gdi1, Tasl, Spin4, Zc4h2, Ar, Efnb1, Foxo4, Il2rg,
ENSMUSG00000092463, Hmgn5, Sh3bgrl, Pof1b, Nap1l3, Zmat1, Bhlhb9, Rnf128, Cldn2, Tsc22d3, Ammecr1, Iqsec2, Mageh1, 9530051G07Rik, Rragb, Spin2c, Gm15243, Reps2, Bmx, Trappc2, Mid1, Eif2s3y, Rgs20, Adhfe1, Snord87,
Prex2, Gm38319, Rdh10, Gdap1, Mir30a, Gm28644, Zap70, Vwa3b, ENSMUSG00000089767, Gm16151, Aff3, Npas2, Gm16894, Gm37347, Il1rl1, ENSMUSG00000099576, Nck2, ENSMUSG00000100701, ENSMUSG00000101395, Gm28151, Slc39a10, Gm29453, Gm28177, Ccdc150, Satb2,
Gm20257, Gm37737, Cyp20a1, ENSMUSG00000103215, ENSMUSG00000088973, Pard3b, Fzd5, Gm28497, Ikzf2, Smarcal1, Gm29186, ENSMUSG00000100444, Slc11a1, Cnot9, Usp37, Retreg2, A630095N17Rik, Ptprn, Pax3, Farsb, Gm38062, Psmd1, ENSMUSG00000101328, Ptma, Pde6d,
Nppc, Ugt1a6a, Sh3bp4, Prlh, Rab17, Gm17090, Stk25, B230216N24Rik, ENSMUSG00000096085, Tnfrsf11a, Serpinb12, Serpinb2, Dsel, Nckap5, ENSMUSG00000086706, Rab29, Klhdc8a, Tmcc2, Pik3c2b, ENSMUSG00000101955, Kdm5b, Kif21b, Gm15850, Gm37101, ENSMUSG00000085361,
Gm37718, Ro60, Gm25663, Rgs1, Pla2g4a, ENSMUSG00000096851, Niban1, Gm15479, Gm28960, Lamc1, Shcbp1l, Rgsl1, A830008E24Rik, Ier5, Brinp2, Gm37529, Rc3h1, 2810442N19Rik, Mettl18, Firrm, Gm32569, 1700029M03Rik, Gm38210, Rcsd1, ENSMUSG00000103242,
Tstd1, Vangl2, Gm37145, Ifi204, Opn3, Chml, Akt3, Zbtb18, Gm37306, ENSMUSG00000103636, Mir6904, H3f3a, H3f3aos, Pycr2, ENSMUSG00000085563, ENSMUSG00000102234, Gm37223, Slc30a10, Ptpn14, Gm37422, Prox1, Prox1os, Batf3, Gm37074, Ints7,
Dtl, ENSMUSG00000094131, Lamb3, A330023F24Rik, Gm16897, Gm22739, Ccdc170, Myct1, Cnksr3, Pcmt1, Sash1, Gm26674, Gm31904, Adat2, Pex3, ENSMUSG00000112102, Adgrg6, Gje1, Gm47768, Perp, Gm33056, Gm48563, Ifngr1, Rps2-ps3, Myb,
Aldh8a1, Raet1e, Gm47634, Stx7, Ccn2, Gm48215, Hint3, Rnf217, Dse, Tspyl4, Frk, ENSMUSG00000046463, Lama4, ENSMUSG00000038491, Cdc40, Ppil6, Cd164, Ccdc162, ENSMUSG00000085666, ENSMUSG00000112376, Gm20597, Asf1a, Gja1, Smpdl3a, LOC100504180,
Edar, P4ha1, Psap, ENSMUSG00000112592, Gm36750, Pldi, Prf1, Lrrc20, Ppa1, Tysnd1, Rufy2, Gm49454, Fam13c, Rab36, Smarcb1, ENSMUSG00000082619, Krtap10-33, ENSMUSG00000064317, 2610008E11Rik, Hcn2, Prss57, Mir6910, Gpx4, Atp8b3, Thop1,
Pias4, Matk, Tjp3, Mir6913, Ncln, Glt8d2, Gm4799, Chst11, Slc41a2, Gm47244, 1500009L16Rik, Gm47962, ENSMUSG00000111487, ENSMUSG00000111514, ENSMUSG00000112326, Gm19989, Arl1, Gm4925, Gm47591, Tmpo, Ntn4, Gm48126, Fgd6, Ndufa12, Gm48882,
Gm47667, ENSMUSG00000112289, Gm33377, Gm33782, Gm18409, Rassf9, Pawr, ENSMUSG00000093762, Gm28592, Cpm, Gm4065, Gm15910, Gm16166, ENSMUSG00000112871, ENSMUSG00000112539, Ppm1h, Avil, Mettl1, Eef1akmt3, Shmt2, Myo1a, Gls2, Spryd4, Gm26347, Mir6917,
Gm26876, Cd63, Gm18755, Eif4enif1, ENSMUSG00000088519, Selenom, Gm11947, Smtn, Slc35e4, Kremen1, Znrf3, Urgcp, Ube2d-ps, Tmed4, Snora9, Snhg15, Abca13, Ikzf1, ENSMUSG00000085652, Cobl, C1d, 8430419K02Rik, Vps54, Pus10, Pex13,
Bcl11a, Fem1al, Cpeb4, Ubtd2, Efcab9, Gabrp, Ccng1, Pttg1, Gm12153, ENSMUSG00000092889, Trim7, Cdk2ap1rt, Gm16170, Or2v1, Flt4, Rufy1, Zfp879, ENSMUSG00000084744, Skp1, Zcchc10, ENSMUSG00000049427, Gm17334, Slc22a4, Pdlim4, Csf2,
Faxdc2, Or2b11, Rasd1, Map2k3os, Map2k3, Aldh3a1, ENSMUSG00000082032, Fbxw10, Hs3st3a1, Gas7, Ntn1, Pik3r5, 9130213A22Rik, Kdm6b, Zbtb4, Chrnb1, Tmem102, Tmem256, Mir6924, Dvl2, Gm21988, Rnasek, Gm12319, Dhx33, Nlrp1b,
Nlrp1c-ps, Gm48818, Pimreg, Atp2a3, P2rx1, Gm24211, Mir6926, Rtn4rl1, Tlcd2, Timm22, Gm12341, ENSMUSG00000088913, Efcab5, Gm45027, Ankrd13b, Pipox, Mir7653, Rpl23a, ENSMUSG00000065676, Slc13a2, ENSMUSG00000055072, Slfn9, Slfn10, Slfn4, Mmp28,
Ccl9, Dusp14, Ypel2, Rad51c, Tex14, ENSMUSG00000095969, ENSMUSG00000096205, ENSMUSG00000098943, ENSMUSG00000105025, ENSMUSG00000098925, ENSMUSG00000105115, Mpo, Dynll2, ENSMUSG00000018378, Coil, Dgke, B230206L02Rik, Gm11541, Phospho1, Gm11535, Hoxb13, ENSMUSG00000078706, Hoxb9, Hoxb6, Copz2,
Mir152, Npepps, Epop, Cacnb1, Gm11629, Grb7, Zpbp2, Top2a, ENSMUSG00000086163, ENSMUSG00000087265, Nt5c3b, Kcnh4, Cavin1, Rdm1, ENSMUSG00000065767, Gm11627, Wnt9b, Mapt, ENSMUSG00000086222, LOC115487808, Gm9910, Ace, Tex2, Gm11707, Wipi1,
Abca8b, ENSMUSG00000087259, Cpsf4l, ENSMUSG00000085844, Ttyh2, Dnai2, Cd300ld, Cd300e, Grin2c, ENSMUSG00000085072, ENSMUSG00000085651, Smim5, Trim47, Prpsap1, Sphkos, Snord1c, ENSMUSG00000056032, Gm34418, Gm11734, ENSMUSG00000054418, Gm11724, ENSMUSG00000088119, Timp2, Cbx2, Gm11770,
Faap100, Cbr2, Ccdc57, Slc16a3, Gm11866, Gm26520, Gm48075, Sdc1, ENSMUSG00000096940, Gm47391, Laptm4a, 1700022H16Rik, Lratd1, Gm4804, Trib2, ENSMUSG00000097580, Gm48558, Ntsr2, Hpcal1, ENSMUSG00000113570, 1700030C10Rik, ENSMUSG00000069755, 3110053B16Rik, Asap2, Gm25821,
Sh3yl1, Acp1, Prkar2b, ENSMUSG00000112569, Nampt, Polr1f, Snx13, Gm48264, Agr2, Arl4aos, Stxbp6, Ap4s1, Dtd2, ENSMUSG00000112412, Npas3, Clec14a, ENSMUSG00000113233, Gm31447, L2hgdh, Dmac2l, Trim9, ENSMUSG00000112945, Gm39473, Sgpp1, Esr2,
Hspa2, 4930426I24Rik, Ppp1r36, 9230116L04Rik, Rdh12, Zfyve26, Zfp36l1, Gm47767, Acot1, Dnal1, Pnma1, Entpd5, Bbof1, Gm17139, Angel1, Gstz1, Pomt2, ENSMUSG00000086689, ENSMUSG00000098159, Galc, Gm47139, Gm47196, Gm48382, Ppp4r3a, Atxn3,
Btbd7, Asb2, Otub2, Ifi27l2a, Gm28577, Clmn, Bdkrb2, Ccdc85c, Slc25a47, Gm47980, Wdr20, Exoc3l4, Tnfaip2, Gm15995, Ppp1r13b, Kif26a, Inf2, Zbtb42, ENSMUSG00000103898, Pld4, Nudt14, ENSMUSG00000097476, Ighj4, ENSMUSG00000102524, ENSMUSG00000105438,
Ighv1-5, ENSMUSG00000098357, ENSMUSG00000076688, ENSMUSG00000094694, ENSMUSG00000102502, ENSMUSG00000102888, Ighv1-12, ENSMUSG00000102535, Ighv1-55, Ighv8-9, Ighv1-63, Ighv1-64, ENSMUSG00000091087, ENSMUSG00000094075, ENSMUSG00000096150, Gm48079, ENSMUSG00000113259, Chrm3, Gpr137b-ps, Gpr137b, Lyst, Arid4b, Pou6f2, Amph, ENSMUSG00000076746,
ENSMUSG00000082396, H2ac15, H2bc15, ENSMUSG00000105580, H2bc6, ENSMUSG00000080741, ENSMUSG00000104997, Gm53019, ENSMUSG00000086698, ENSMUSG00000113216, Foxc1, Gm54771, D930007J09Rik, Serpinb1a, 1110046J04Rik, Gm17083, Bphl, Tubb2a, Slc22a23, Pxdc1, Gm15908, Eci3, Gm40910, Gm47217, Gm48629,
Cdyl, ENSMUSG00000114746, F13a1, ENSMUSG00000100932, Ssr1, Bloc1s5, Gm47400, Tfap2a, Gm48192, ENSMUSG00000100071, Edn1, Dtnbp1, ENSMUSG00000113553, 5033430I15Rik, Gm34991, Kif13a, ENSMUSG00000089131, Nhlrc1, Id4, Iars1, Gm43262, Hrh2, Gm48623, ENSMUSG00000080454, Tspan17,
Unc5a, Uimc1, Fam193b, Caml, Gkap1, Kif27, Slc28a3, Gm3325, Zfp808, Fbp2, Gm48812, Zfp367, Gm47513, Slc71a2, Zfp458, Zfp595, ENSMUSG00000044081, Zfp65, Ube2ql1, Irx2, ENSMUSG00000093587, Gm47902, Glrx, Gm31219, Nr2f1os,
Mef2c, ENSMUSG00000050334, Edil3, Hapln1, Gm4814, Lhfpl2, Cert1, Gm48133, Gcnt4, ENSMUSG00000114425, Gm5086, Gm47577, Gm18134, Gm807, Zfp366, Naip5, Naip1, Ccnb1, Slc30a5, ENSMUSG00000047643, Gm47851, Trappc13, Trim23, Shld3, Rnf180,
Lrrc70, Ercc8, Ndufaf2, Plk2, Mier3, Ncf2-rs, Ccno, Itga2, Gm18945, Mrps30, ENSMUSG00000097411, Tcstv6a, Slc4a7, Ube2e2, Nudt13, Chchd1, ENSMUSG00000097577, Ndst2, Camk2g, Gm30108, Plau, Dusp29, Gm23502, Vdac2, Comtd1,
ENSMUSG00000114352, Zcchc24, Wnt5a, Tnnc1, Gm17940, Gpr15lg, Tspan14, Ptger2, Txndc16, Gpr137c, 4933425B07Rik, Gm49319, Cgrrf1, ENSMUSG00000061510, Samd4, ENSMUSG00000115410, Lgals3, Gm49004, Atg14, Gm37194, Or4k1, Pip4p1, Rnase10, Or6s1, ENSMUSG00000114985,
Ang2, Tmem253, Oxa1l, Slc7a7, Irf9, Dhrs1, Nop9, Cideb, Adcy4, Nynrin, Zmym2, Gm8971, Shisa2, ENSMUSG00000115627, Spryd7, Ints6, Mir6541, Msra, Fbxo16, Nuggc, Gm38409, Rps2-ps5, ENSMUSG00000114316, Egr3, Hr,
Dmtn, Dok2, ENSMUSG00000115085, Gm4278, Gm30246, Ccdc122, Lacc1, Gm9748, Dach1, Gm22970, Klf12, Tbc1d4, ENSMUSG00000115548, Gm48971, Gm31072, 1700100I10Rik, Gpc5, Gpr180, Mir6391, Gm49768, ENSMUSG00000085133, Gpr18, Ghr, Gm15632, Ptger4,
ENSMUSG00000088749, Osmr, ENSMUSG00000098281, Rpl19-ps6, Nadk2, Spef2, Basp1, Gm5468, ENSMUSG00000115204, Mir7212, Fbxl7, Cpq, Mtdh, Cox6c, Gm49262, ENSMUSG00000080408, Gm49097, Fzd6, ENSMUSG00000097875, ENSMUSG00000097232, Sack1a, Zfp572, Gm37947, ENSMUSG00000098308, Efr3a,
Tg, Khdrbs3, ENSMUSG00000116380, Gm28069, Eef1d, Tigd5, Dgat1, Vps28, Gm36245, Apol8, Cacng2, ENSMUSG00000092375, Mfng, Cdc42ep1, Lgals2, Lgals1, ENSMUSG00000116287, Maff, Gm49412, Pdgfb, Enthd1, Grap2, Sgsm3, Cyp2d22, ENSMUSG00000115925,
Pnpla3, Mir6392, AU022754, Mirlet7c-2, Ttc38, Gramd4, Gm22818, ENSMUSG00000093261, Mapk12, Mapk11, Ppp6r2, Sbf1, Shank3, Kif21a, Prickle1, Gm49173, ENSMUSG00000092978, Gm49172, Gm41392, Slc38a2, ENSMUSG00000095638, Rapgef3os1, Or11m3, Gm29331, Fkbp11,
Wnt1, Tuba1b, Gm49449, Gm49483, Gm49494, Gm49492, I730030J21Rik, Acvrl1, Acvr1b, Krt4, ENSMUSG00000088286, Hnrnpa1, Nlrc3, Adcy9, Pam16, Vasn, Mgrn1, ENSMUSG00000116274, Cep20, Ccdc116, Ydjc, ENSMUSG00000096434, Tmem191, Slc7a4, Klhl22,
Ess2, Slc25a1, Gm49588, Septin5, Abcc5, Clcn2, St6gal1, Gm49516, Bcl6, Gm37419, Gm49518, Gm31814, Gm4521, P3h2, Gm49757, Gm49756, Xxylt1, ENSMUSG00000116946, ENSMUSG00000116957, Slc12a8, Mylk, Sec22a, Csta1, Cstdc5, Gm15845,
Stfa3, Gsk3b, Popdc2, Upk1b, Zbtb20, Drd3, Gramd1c, Cd200r4, ENSMUSG00000062284, Btla, Gm15591, ENSMUSG00000118485, Cd96, Gm18694, Filip1l, Dcbld2, ENSMUSG00000086827, Robo1, Nrip1, Usp25, 4930478L05Rik, ENSMUSG00000088249, App, Gm32624, Gm32865,
Eva1c, Ifngr2, Tmem50b, Atp5po, ENSMUSG00000087190, Gm49723, Gm49725, Gm49961, Ripply3, Dyrk1a, Erg, Hmgn1, Get1, Sh3bgr, Bace2, Tmprss2, ENSMUSG00000023795, Gm49780, Serac1, Gtf2h5, Agpat4, Slc22a1, Tcte2, Gm49936, Dll1,
Zfp820, Zfp40, 6330415G19Rik, Zscan10, 9530082P21Rik, Flywch2, Prss30, Prss27, Nherf2, Tmem204, Mcrip2, Gm16278, Syngap1, Nudt3, Zfp523, Srpk1, Rab44, Pim1, Abcg1, ENSMUSG00000089622, Ndufv3, Pknox1, ENSMUSG00000093323, Gm50455, Gm49999,
Gm50036, Cyp4f40, Gm50050, Zfp870, Zfp81, Hnrnpm, Rab11b, ENSMUSG00000090952, H2-K2, H2-K1, Hsd17b8, H2-Oa, H2-DMb2, Tap1, Psmb9, Psmb8, ENSMUSG00000083522, Pbx2, Ppt2, Gm20460, Atf6b, Stk19-ps1, Zbtb12, Ehmt2, Vars1,
Msh5, Abhd16a, Ly6g5b, Lst1, H2-D1, Cchcr1, Tcf19, Tubb5, Ppp1r18, ENSMUSG00000087443, ENSMUSG00000092374, Gm20391, Rpp21, Gm20452, Trim26, Enpp5, Spats1, Mir6976, AI661453, Cimip3, Treml6, Gm45330, Rftn1, Gm9191, Satb1,
Efhb, Pot1b, Lrg1, Tnfaip8l1, Ndufa11, Vmac, Tnfsf14, Arhgap28, Gm20703, Gm49910, Emilin2, Xdh, Gm49883, Spast, Dhx57, Morn2, Cdkl4, Cox7a2l, Haao, C430042M11Rik, ENSMUSG00000117431, Plekhh2, Lrpprc, Six3os1, ENSMUSG00000099332,
Six3, Gm28528, Six2, 2010106C02Rik, ENSMUSG00000117628, Kcnk12, Ston1, Gm18763, Cetn1, Osbpl1a, Zfp521, Kctd1, Dsc2, Fhod3, ENSMUSG00000054745, ENSMUSG00000089529, Cdc25c, ENSMUSG00000097755, Reep2, Mzb1, Hbegf, ENSMUSG00000065145, Pcdhgb2, Pcdh1, ENSMUSG00000089983,
ENSMUSG00000099488, Nr3c1, ENSMUSG00000118117, Dpysl3, ENSMUSG00000118002, ENSMUSG00000118116, Commd10, ENSMUSG00000117588, Snx2, Gramd2b, Gm26038, Camk2a, Mir145a, Gm26972, Gm50338, Atp8b1, Gm50228, Gm15958, Ccbe1, 4930546C10Rik, Ska1, Cfap53, ENSMUSG00000076229, Gm20544, Zbtb7c,
Smad2, Gm50424, Gm30889, Zfp516, 4930592I03Rik, ENSMUSG00000089410, Cyb5a, Gm50327, Pitpnm1, Gm50230, Ppp1ca, Gm50251, Rad9a, Gm30082, Clcf1, Actn3, Zdhhc24, B4gat1, Gm50388, Yif1a, 4930481A15Rik, ENSMUSG00000088909, Gm25432, Cfl1, Gm50315,
Tm7sf2, Batf2, Majin, Gm50198, Mir6991, Slc22a8, ENSMUSG00000108414, Gm50139, Lrrn4cl, Ints5, Fads2, Fads1, ENSMUSG00000118330, Syt7, Cd5, A430093F15Rik, Gm6501, Ms4a6b, Ms4a3, Dtx4, Gm50348, Gm52981, Zfand5, Gda, Gm50130,
Apba1, Pabir1, Pip5k1b, ENSMUSG00000117979, Brd10, Sgms1os1, Papss2, Lipn, Ch25h, Gm26902, A830019P07Rik, ENSMUSG00000114235, Hectd2, Gm50112, A330032B11Rik, Gm38345, Ffar4, Gm16027, Avpi1, Loxl4, Got1, Mir5114, Pax2, Gm50196, Cuedc2,
Sufu, Neurl1a, Adra2a, Gfra1, Pnliprp2, Mir3086, Shtn1, Slc18a2, Gm29261, Gm50411, Gm4242, Meig1, Gm37730, Gm37975, Pter, Hacd1, Stam, Stamos, Mrc1, 4930447M23Rik, Hnmt, Gm13459, Ehmt1, Arrdc1, Zmynd19,
Npdc1, Rabl6, Tmem141, Fcna, ENSMUSG00000087595, Card9, Snora17, Brd3os, Fcnb, ENSMUSG00000083115, ENSMUSG00000089597, Ntmt1, Fnbp1, Prrc2b, St6galnac6, Ak1, Fpgs, Cfap157, Ralgps1, Lmx1b, ENSMUSG00000052951, Strbp, Gm13474, Scai, Ppp6c,
Qtman, ENSMUSG00000098367, ENSMUSG00000099117, Epc2, Rif1, Pkp4, Ccdc148, Itgb6, Gca, Stk39, ENSMUSG00000116244, ENSMUSG00000109667, Cers6, Klhl23, Sp5, Slc25a12, Metap1d, ENSMUSG00000084794, Ola1, Hoxd8, Hoxd4, Gm14427, ENSMUSG00000086813, Fkbp7, Frzb,
Gm13686, Gm13684, Tfpi, Slc43a3, ENSMUSG00000082108, Large2, Cry2, ENSMUSG00000085417, Cat, ENSMUSG00000076233, Cd59a, A930018P22Rik, Tcp11l1, Qser1, Them7, Or4k51, Katnbl1, G630016G05Rik, Pak6, Ccdc9b, Disp2, Gm14137, Chac1, Tyro3, Sptbn5,
Zfp106, Snap23, Epb42, Trim69, Sord, Slc28a2, Sqor, Dut, Slc27a2, Gm52974, Mrps5, Anapc1, Tmem87b, Gm14029, Gm56350, Lzts3, Adissp, ENSMUSG00000087405, Spef1, Cdc25b, Lamr1-ps1, AU019990, Gm38455, Ankef1, Gm36967,
Btbd3, Bfsp1, Rrbp1, Ovol2, ENSMUSG00000084837, Sec23b, ENSMUSG00000086509, Zfp937, Cst7, Entpd6, Sdcbp2, Tcf15, Id1, Ttll9, Ccm2l, Nol4l, Bpifb4, Bpifb5, Pxmp4, Pigu, Mir695, Procr, Gm15557, Cpne1, Gm28036,
Gm14224, 4930405A21Rik, Mir7685, Gm826, Plcg1, Mybl2, Ada, Gm11455, Semg1, Wfdc2, Ctsa, Slc2a10, ENSMUSG00000087648, Zfp217, Bcas1, Pfdn4, Gm16796, Nelfcd, Mtg2, Lama5, Cables2, Rbbp8nl, Slco4a1, Zbtb46, Gm25879,
Zfp704, Slc10a5, Gm38303, Ca13, Gm37979, Gm29137, ENSMUSG00000088115, Sox2, Gm43820, Gm5148, Fat4, ENSMUSG00000086181, Gm23796, Intu, Hspa4l, Pabpc4l, ENSMUSG00000103012, Gm37399, Maml3, Gm43804, Tm4sf1, Gm37589, Mme, ENSMUSG00000103905, ENSMUSG00000048916,
ENSMUSG00000103641, Rsrc1, Mlf1, Gm17402, Il12a, Gm24150, ENSMUSG00000102595, Trim2, Mir466k, Cd1d1, Fcrl2, Cct3, Tsacc, Mex3a, ENSMUSG00000104333, She, S100a16, S100a5, S100a9, Prr9, Rptn, Gm37857, S100a10, Them4, Mrpl9,
Oaz3, Tuft1, ENSMUSG00000085250, Selenbp2, Bnipl, Anp32e, ENSMUSG00000074398, Lix1l, Pdzk1, 4930442L01Rik, Wars2, Spag17, Tent5c, Trim45, Gm42938, Trim33, Bcl2l15, Ptpn22, Gm43260, Magi3, ENSMUSG00000104973, Ppm1j, ENSMUSG00000000562, Gm53046, Wdr77,
Atp5pb, Gm42890, Ovgp1, Kcna3, Slc16a4, Rbm15, ENSMUSG00000106426, ENSMUSG00000106359, Sort1, Gm12525, Frrs1, Gm42664, ENSMUSG00000104902, ENSMUSG00000057359, Mir760, ENSMUSG00000105057, Bcar3, Gm43568, Camk2d, Pla2g12a, Gm43351, Gm43116, Papss1, Npnt, Slc9b2,
Gm43430, ENSMUSG00000105545, Adh6a, Bmpr1b, 4930519L02Rik, Gm24728, Gm42705, Gm43445, ENSMUSG00000106424, Gm43240, ENSMUSG00000074196, Ssx2ip, 4930555A03Rik, Adgrl4, Gipc2, ENSMUSG00000097293, Nexn, Miga1, Gm25757, 1810013D15Rik, Cth, Tox, Cfap418, ENSMUSG00000106355, Trp53inp1,
Esrp1, 4930480G23Rik, Ndufaf4, Map3k7, Srsf12, Akirin2, ENSMUSG00000082367, Ubap2, Ubap1, Sigmar1, Vcp, ENSMUSG00000096974, Rusc2, Arhgef39, Msmp, Gm12503, Gm829, Stra6l, Ccdc180, Hemgn, Stx17, ENSMUSG00000081770, Mexis, Fsd1l, Rad23b,
ENSMUSG00000085020, Tmem245, Pakap, D630039A03Rik, Musk, Ptgr1, Gng10, ENSMUSG00000095532, Rnf183, Bspry, Col27a1, Orm3, Ptprd, Gm11266, Bnc2, Adamtsl1, Gm49891, Elavl2, Tusc1, Ift74, ENSMUSG00000085710, Kank4, Gm12681, Ube2u, Ube2uos,
Gm12801, 0610043K17Rik, E130102H24Rik, Dnajc6, Sgip1, Dynlt5, Lrrc42, Ift25, Coa7, Gpx7, Zfyve9, Mir761, Dmrta2, ENSMUSG00000085256, Elavl4, Trabd2b, Foxd2, Tspan1, Ipp, ENSMUSG00000095209, Tmem53, Armh1, Rnf220, Atp6v0b, Ptprf,
Tie1, Lao1, ENSMUSG00000086683, Svbp, Bmp8a, Fhl3, Gm12915, Csf3r, Ago1, Clspn, Zmym1, Gjb4, Hdac1, Iqcc, Gm12967, ENSMUSG00000099322, Ptp4a2, Gm23845, Tinagl1, Gm12992, ENSMUSG00000084869, Oprd1, Sytl1, Hmgn2, Dhdds,
Runx3, Clic4, ENSMUSG00000085002, Il22ra1, Myom3, Id3, ENSMUSG00000092848, ENSMUSG00000093294, Ece1, ENSMUSG00000085823, ENSMUSG00000078519, Mrto4, Emc1, ENSMUSG00000094359, Aldh4a1, Padi3, ENSMUSG00000103366, Tmem82, Dnajc16, Efhd2, Gm29367, Gm13059, Fhad1, Tnfrsf1b, Agtrap,
Gm15969, ENSMUSG00000070572, Ca6, Gm13091, Thap3, Rnf207, Rpl22, Pex10, Isg15, Gm43112, Gtpbp10, Pclo, Hgf, Srpk2, Snhg26, Mir671, Galntl5, Kmt2c, Paxip1, Gm43611, Lmbr1, ENSMUSG00000097561, Gm42450, Tcf23, Slc5a6,
Atraid, Gm10463, Slc5a1, Nsd2, Tnip2, 4931431C16Rik, Gm15650, Wfs1, Evc2, Fbxl5, Gm43182, Bst1, Cd38, Gm16015, Gm43184, Tapt1, Gm42984, Gm42981, ENSMUSG00000105224, ENSMUSG00000095857, Gm42481, Gm15819, ENSMUSG00000089337, Gm43769, ENSMUSG00000107125,
Limch1, Gm42466, Atp8a1, Gm5108, Gm21905, Gm43815, Gm43717, Gm15981, Clock, Gm7467, Cracd, Aasdh, Spmap2l, ENSMUSG00000087541, ENSMUSG00000106783, Gm34728, Stap1, ENSMUSG00000105013, Slc4a4, Pf4, Areg, Btc, Cxcl10, Scarb2, Gm42602,
Gm42601, ENSMUSG00000088742, Gm19620, Cops4, ENSMUSG00000087786, Gm43510, Arhgap24, 4930429D17Rik, Mir5619, Zfp951, Gbp10, Gm43302, Gbp6, ENSMUSG00000106438, Lrrc8c, Gm43423, Ephx4, Gm42902, ENSMUSG00000104904, Slc49a3, Dgkq, Zfp932, ENSMUSG00000097863, Pxmp2, Ddx51,
Noc4l, Gm42489, Srrd, Hps4, Crybb3, ENSMUSG00000104576, Sgsm1, Selplg, Ung, ENSMUSG00000086302, ENSMUSG00000107256, Oasl1, Gm13822, Sppl3, Gm13831, ENSMUSG00000086849, 4933424N20Rik, Fbxo21, ENSMUSG00000088085, Gm9754, Med13l, Gm43782, Tbx3, Plbd2, Gm42657,
Rph3a, Gm42917, Gm43571, ENSMUSG00000104872, Gm10064, Anapc5, 4932422M17Rik, Ccdc62, Glt1d1, Gm42495, Kctd7, Ndufa12-ps, Gm42588, Gtf2i, Gtf2ird1, Gm42882, Mir7228, ENSMUSG00000072573, Tmem270, Mettl27, 9030607J07Rik, Hip1, Por, Gm5050, Cux1,
ENSMUSG00000106478, Gm43495, Zfp157, Pdgfa, 6330403L08Rik, Chlsn, Tmem184a, Card11, ENSMUSG00000093344, Sdk1, Tnrc18, 2900089D17Rik, Trrap, ENSMUSG00000105542, Gm15739, Gpr12, Cdx2, ENSMUSG00000087647, Gm15411, Gm43150, Gm15997, B3glct, ENSMUSG00000106692, Stard13, ENSMUSG00000106734,
Dync1i1, Nxph1, Cav2, Hilpda, Garin1b, Strip2, Smkr-ps, ENSMUSG00000087846, Lrguk, Akr1b1, Akr1b8, Akr1b7, Tmem140, Cnot4, Creb3l2, Gm7492, Gm23231, D630045J12Rik, Parp12, 4930599N23Rik, Gm38294, Tmem139, Epha1, Rny1, Zfp786,
ENSMUSG00000093085, Zfp467, Sspo, Zfp862-ps, Gimap4, Pals2, Gsdme, C530044C16Rik, ENSMUSG00000118645, Rps8-ps3, Hoxa1, Hotairm1, ENSMUSG00000098537, Hoxa6, Hoxa13, ENSMUSG00000098484, ENSMUSG00000086946, Nod1, Ccser1, ENSMUSG00000097924, Gm4761, Tacstd2, Igkv12-89, Gm23346, Sftpb,
Rnf181, Retsat, Elmod3, ENSMUSG00000107440, Gm44202, 2310069B03Rik, Rtkn, Paip2b, Dysf, Nat8f2, Timcc, A430078I02Rik, Gm44417, Rpn1, ENSMUSG00000097730, Plxna1, Tmem43, Chchd4, ENSMUSG00000087317, Prickle2, ENSMUSG00000097462, Gm43923, Lrig1, Frmd4b, Gm33201,
ENSMUSG00000107558, Pdzrn3, ENSMUSG00000044574, Gm44232, Gm26982, Gm15083, Gm17482, Timp4, Raf1, ENSMUSG00000107994, ENSMUSG00000108204, Gm44206, Washc2, 9530062K07Rik, Gm44154, Wnt5b, B4galnt3, ENSMUSG00000108096, Pex26, Tuba8, Iqsec3, Slc2a3, Foxj2, Clec4a1, Mir200c,
Mir141, Gm15884, Gm29008, Tpi1, P3h3, Iffo1, Tapbpl, Ferry3, Gm43635, Pzp2, Cd69, Gabarapl1, ENSMUSG00000097675, Klra5, Gm43982, 4933406J09Rik, Bcl2l14, Fam234b, Emp1, Pde6h, Plekha5, Irag2, Bhlhe41, Myadm, Lilra6,
Lair1, Leng9, Dnaaf3, Tmem86b, Tmem238, Ccdc106, Zfp418, Zfp551, ENSMUSG00000109594, 1810019N24Rik, Selenow, Napa, C5ar1, Zc3h4, Gm45510, Arhgap35, Gm44589, Ptgir, Pnma8c, Gm44563, Gm44564, Mypop, ENSMUSG00000089636, Ercc2, Apoc2,
Zfp111, ENSMUSG00000108567, Gm15465, ENSMUSG00000097215, Cd177, Gm44970, ENSMUSG00000108523, Dedd2, Erf, Cyp2f2, Cyp2t4, Gm44641, Map3k10, Dll3, Fbxo17, Ggn, Zfp940, Gm26554, Zfp566, Sdhaf1, ENSMUSG00000109467, Arhgap33, Haus5, Gm21982, Gm44662,
Fxyd3, Scgb1b6-ps, Lsm14a, ENSMUSG00000108732, Lrp3, Vsig10l, Gm18256, Bcl2l12, Snord32a, ENSMUSG00000065628, Snord35a, Snord34, Mir5121, Kash5, Dhdh, Rasip1, Lmtk3, Gm45486, ENSMUSG00000110060, Tmem86a, Gm45474, Mrgprx3-ps, Gas2, ENSMUSG00000096893, Gm27252,
Gm45052, Nsmce3, 1810008I18Rik, Asb7, Lins1, Cers3, Gm44668, Mctp2, ENSMUSG00000108812, Chd2, Klhl25, Gm44815, Ticrr, Unc45a, Gm44967, Gm45867, Adamtsl3, Gm44993, Ctxnd1, Gm44704, Fzd4, Rab30, Tenm4, Rsf1, Myo7a,
Gm44507, ENSMUSG00000055446, Gm18943, Serpinh1, Gm15635, Pgm2l1, P2ry6, Gm45548, Gm45687, Or52d1, Trim12a, Gm15133, Dnhd1, Tpp1, Gvin1, ENSMUSG00000049740, Nlrp10, Lmo1, Dennd2b, Mical2, Gm15994, Far1, Tmc7, Ldaf1, ENSMUSG00000109445,
Rbbp6, ENSMUSG00000108452, Lcmt1, Aqp8, Sgf29, 2510046G10Rik, ENSMUSG00000108617, ENSMUSG00000000486, ENSMUSG00000090460, Gm39090, Bcl7c, Mir762, Itgam, ENSMUSG00000108596, Gm4275, Plekha1, ENSMUSG00000086108, Dmbt1, Acadsb, Ikzf5, Hmx2, Gm15582, ENSMUSG00000097595, Gm45671, Dhx32,
9430038I01Rik, ENSMUSG00000110115, Inpp5a, Pkp3, Ano9, Eps8l2, Slc25a22, Krtap5-5, Igf2, ENSMUSG00000073778, Fgf3, Gm44776, Fcor, Gm39121, Gm31463, Gm39128, ENSMUSG00000109291, Irs2, ENSMUSG00000091443, Gm37844, Agpat5, Vdac3, Ido2, Gm45237, Hgsnat,
Adrb3, ENSMUSG00000083588, Wrn, ENSMUSG00000097442, Saraf, Ppp1r3b, Gm45469, Rps12-ps24, Prag1, Dlc1, Fgf20, Micu3, Mir7666, ENSMUSG00000085672, Gm45542, ENSMUSG00000077499, ENSMUSG00000105754, Gm22857, Neil3, ENSMUSG00000109899, Sh3rf1, Tll1, Smim31, ENSMUSG00000087266, Sh2d4a,
Csgalnact1, ENSMUSG00000110514, Gm20422, Lpar2, Pbx4, Yjefn3, Tm6sf2, Ankle1, Slc27a1, Niban3, B3gnt3, Tpm4, 1700030K09Rik, ENSMUSG00000093276, Hmgxb4, Nr3c2, ENSMUSG00000074235, Arhgap10, ENSMUSG00000097882, Zfp827, Gypa, Rnf150, Adgrl1, Il27ra, Cacna1a,
Nfix, Rtbdn, Prdx2, Thsd8, Get3, Gm27168, Irx3, ENSMUSG00000046413, Gm36670, Irx5, ENSMUSG00000080613, Slc6a2, Arl2bp, Pllp, Cx3cl1, Ciapin1, Coq9, Gm31036, Cdh5, Cmtm4, Nae1, Ca7, Ces2e, Hsf4, Elmo3,
Slc9a5, Zdhhc1, Ctcf, Agrp, Gm5914, Carmil2, Psmb10, Gm45752, Vps4a, Gm16208, Nqo1, Zfhx3, Gm38318, Zfp821, Cdyl2, Pkd1l2, Necab2, Gm15684, Mthfsd, Snai3, Piezo1, A530010L16Rik, Gm45743, ENSMUSG00000065915, Spata2l,
Fanca, Afg3l1, Fam89a, Trim67, Gm26759, Mmp7, Cfap300, Gm18160, ENSMUSG00000111097, Gm47321, Gm47319, Hephl1, Vstm5, Olfm2, Ilf3, Carm1, Tmem205, Zfp599, Gm39307, Glb1l3, Gm1110, Igsf9b, Opcml, Zbtb44, St14,
Gm27201, Gm37474, Gm47858, Kirrel3, ENSMUSG00000077483, Robo4, Nrgn, Spa17, Or8g21, ENSMUSG00000097205, Sorl1, ENSMUSG00000111167, ENSMUSG00000111415, Cbl, C2cd2l, ENSMUSG00000060380, Gm47230, Tmem25, Gm48702, Tmprss4, ENSMUSG00000111669, Nxpe2, Htr3a, Ttc12, Ncam1,
Plet1, Dixdc1, Alg9, Btg4, Slc35f2, Hykk, Ube2q2, ENSMUSG00000097111, Gm37842, ENSMUSG00000074284, Lman1l, Gm17231, Sema7a, Mir6385, Cd276, Gm47271, Hexa, Myo9a, Senp8, Gm17853, Uaca, Glce, Mir5133, Calml4, Smad6,
ENSMUSG00000088988, Oaz2, Zfp609, Dapk2, Gm47110, Mir3109, Mns1, Prtg, Gm37710, ENSMUSG00000109032, Lysmd2, Scg3, ENSMUSG00000103794, ENSMUSG00000065037, Gm47430, Filip1, Htr1b, Mei4, Gm48832, Tpbg, Ube3d, Tbx18, Nt5e, Gm47409, Gm47410,
4930524O08Rik, Gm15493, Gm5370, Gm37805, ENSMUSG00000101615, Foxl2, Foxl2os, Faim, Slc35g2, Ppp2r3a, Rab6b, Nudt16, Wdr82, Twf2, Abhd14a, Rad54l2, Gm17041, Sema3f, Camkv, Inka1, Mst1, 4930447F24Rik, Gm23034, Prss43, Gm10030,
Ltf, Ccrl2, Mlh1, Epm2aip1, ENSMUSG00000089718, Crtap, Gpd1l, ENSMUSG00000111398, Gm48038, Rbms3, Gm17396, Eomes, Itga9, Gm2415, Myd88, Scn11a, Xirp1, Gm47050, Entpd3, ENSMUSG00000111720, Zbtb47, ENSMUSG00000097820, Gm26797, Abhd5, Gm47128
